protein modification by small protein removal (GO:0070646)
Caenorhabditis elegans, WormEnrichr library Coexpression Predicted GO Biological Process 2018

Set type: genes predicted for the term from their co-expression with genes already linked to it

Genes (104):
cdc-48.1 cdc-7 rpn-1 spn-4 fsn-1 dscc-1 ari-1.4 pos-1 cpb-3 ntl-2.2 npp-10 nasp-2 cdc-25.1 rcor-1 F25G6.9 mut-7 rga-3 hira-1 plk-1 hop-1 act-2 mex-6 uba-1 exo-3 meg-1
plk-2 lex-1 F52B5.2 rpt-1 mex-5 nos-1 icp-1 samp-1 isw-1 air-1 meg-4 tim-1 sep-1 tdpt-1 vps-26 zwl-1 mre-11 gla-3 wee-1.3 snpc-1.2 msh-6 K12D12.5 edc-3 cas-2 drp-1
daf-18 rad-51 cyb-2.2 scc-1 czw-1 xpf-1 meg-2 cpna-3 zyg-11 npp-14 pold-1 mex-1 orc-1 pgap-1 usip-1 eif-2A C17G10.1 ifet-1 zif-1 tbc-2 ran-3 gpd-4 chin-1 gld-3 usp-46
pig-1 sun-1 dna-2 cec-10 F44B9.8 ima-2 ooc-3 gpd-1 asfl-1 puf-5 puf-6 cye-1 pash-1 oma-2 glp-1 aos-1 rpn-5 zipt-7.1 tbp-1 hrde-1 sqv-5 hsr-9 rpn-9 ima-1 fem-3
him-3 rpt-5 ufd-3 inx-22
